# lncRNA-ECM (ICAM4 antisense RNA 1)

Organism: Homo sapiens
Source: LncTarD

Positively regulated targets (1):
- ICAM1 (intercellular adhesion molecule 1): Esophagus squamous cell carcinoma, cell metastasis(+); PMID 30128011
